Organism: Saccharomyces cerevisiae S288C
Source: Gene Ontology annotations
Aspect: cellular component
Evidence codes: IBA biological aspect of ancestor; IDA direct assay; IEA electronic annotation

Genes annotated directly (5):
- SEC16 (COPII coat assembly protein SEC16): is active in, IBA | located in, IDA PMID:7593161
- USO1 (Uso1p): is active in, IBA | located in, IDA PMID:17192843
- VTI1 (v-SNARE protein VTI1): is active in, IBA
- BOS1 (Bos1p): is active in, IBA | located in, IDA PMID:8500167
- SEC22 (SNAP receptor SEC22): is active in, IBA | located in, IDA PMID:8500167

Genes annotated directly: located in, IEA (11):
- ERV41 (Erv41p)
- EXP1 (Exp1p)
- MST27 (DUP240 family protein MST27)
- MST28 (DUP240 family protein MST28)
- SAR1 (Arf family GTPase SAR1)
- SEC13 (GTPase-activating protein SEC13)
- SEC23 (GTPase-activating protein SEC23)
- SEC24 (COPII subunit SEC24)
- SEC31 (Sec31p)
- SEC7 (Arf family guanine nucleotide exchange factor SEC7)
- VMA21 (Vma21p)

Further genes annotated to more specific terms (3):
- SFB3 (Sfb3p)
- NEL1 (GTPase-activating protein NEL1)
- SFB2 (COPII subunit SFB2)

GO term: ER to Golgi transport vesicle membrane
The lipid bilayer surrounding a vesicle transporting substances from the endoplasmic reticulum to the Golgi.
Identifier: GO:0012507
Synonyms: COPII coated vesicle membrane; endoplasmic reticulum to Golgi transport vesicle membrane; endoplasmic reticulum-Golgi transport vesicle membrane; ER to Golgi constitutive secretory pathway transport vesicle membrane; ER-Golgi transport vesicle membrane
Parent terms: is a transport vesicle membrane; is a coated vesicle membrane; part of COPII-coated ER to Golgi transport vesicle
Child terms with annotated genes: COPII vesicle coat (8)
